Regulator: DUX4L1 (double homeobox 4 like 1 (pseudogene))
Species: Homo sapiens
Database: RegNetwork

Targets (1):
DUX4L1
